craniosynostosis 4
Homo sapiens, GenCC gene-disease validity submissions

Identifier: MONDO:0010929

Genes (1):
- ERF (ETS2 repressor factor): moderate (autosomal dominant, Ambry Genetics); definitive (autosomal dominant, ClinGen) PMID:23354439 PMID:26097063; strong (autosomal dominant, Genomics England PanelApp); strong (autosomal dominant, Labcorp Genetics (formerly Invitae)) PMID:23354439 PMID:26097063; 1 more
